# eukaryotic 48S preinitiation complex

Organism: Saccharomyces cerevisiae S288C
Source: Gene Ontology annotations
Aspect: cellular component
Evidence codes: IBA biological aspect of ancestor; IDA direct assay; IEA electronic annotation

The protein-ribosome-tRNA complex that has just recognized the start codon of a capped mRNA. It is composed of the small ribosomal subunit, eukaryote initiation factors (eIF) eIF3 complex, eIF1, eIF1A, eIF2-GDP, eIF4 complex and initiatior-methionine-tRNA. Recognition of the start codon triggers downstream steps in the pathway, including eIF1 dissociation; Pi release from eIF2; and conversion to the closed, scanning-arrested conformation of the PIC.

Genes annotated directly (11):
- TIF11 (translation initiation complex factor eIF1A): part of, IDA PMID:17242201
- GCD11 (translation initiation factor eIF2 subunit gamma): part of, IDA PMID:17242201
- IMT2 (tRNA-Met): part of, IDA PMID:17242201
- SUI2 (translation initiation factor eIF2 subunit alpha): part of, IDA PMID:17242201; IBA
- IMT3 (tRNA-Met): part of, IDA PMID:17242201
- IMT4 (tRNA-Met): part of, IDA PMID:17242201
- PRT1 (translation initiation factor eIF3 core subunit b): part of, IDA PMID:17242201; IEA
- YNCC0008W (tRNA-Met): part of, IDA PMID:17242201
- TIF5 (translation initiation factor eIF5): part of, IDA PMID:17242201
- FUN12 (translation initiation factor eIF5B): part of, IDA PMID:17242201
- IMT1 (tRNA-Met): part of, IDA PMID:17242201

Genes annotated directly: part of, IEA (5):
- TIF35 (translation initiation factor eIF3 core subunit g)
- HCR1 (translation initiation factor eIF3 core subunit j)
- RPG1 (translation initiation factor eIF3 core subunit a)
- NIP1 (translation initiation factor eIF3 core subunit c)
- TIF34 (translation initiation factor eIF3 subunit i)

Identifier: GO:0033290
Synonyms: eukaryotic 48S pre-initiation complex
Parent terms: is a cytosolic translation preinitiation complex
